histone H4K12 acetyltransferase activity
Candida albicans SC5314, Gene Ontology annotations

Catalysis of the reaction: acetyl-CoA + histone H4 L-lysine (position 12) = CoA + histone H4 N6-acetyl-L-lysine (position 12).

Identifier: GO:0043997
Synonyms: histone acetylase activity (H4-K12 specific); histone acetyltransferase activity (H4-K12 specific); histone H4-K12 acetyltransferase activity; histone lysine N-acetyltransferase activity (H4-K12 specific)
Parent terms: is a histone H4 acetyltransferase activity
Aspect: molecular function
Evidence codes: IEA electronic annotation; IMP mutant phenotype

Genes annotated directly (3):
- ESA1 (NuA4 histone acetyltransferase complex catalytic subunit): enables, IMP PMID:23355007
- HAT1 (histone acetyltransferase catalytic subunit): enables, IMP PMID:23075292; IEA
- HAT2 (Hat2p): contributes to, IMP PMID:23075292
